Organism: Homo sapiens
Source: Enrichr library DisGeNET
Set type: genes associated with a disease
Resource: https://www.disgenet.org

Genes (20):
ABCB1, ACE, CDR3, FRMD7, HSP90AA1, IFNA1, IFNA13, IFNG, IL2RA, IL4, IL6, INS, ISG20, MEF2A, NFKB1, SLC2A4, TLR3, TLR8, TPT1, TRPC6

Gene set: Infantile nystagmus syndrome
